Organism: Homo sapiens
Source: miEAA, miRTarBase mature

microRNAs (1):
- hsa-miR-335-5p

microRNA set: SFTPD
